abnormal preimplantation embryo development
Mus musculus (genes given as human orthologs), Harmonizome dataset MPO Gene-Phenotype Associations

an anomaly in the developmental progress of an embryo from 2 cell to blastocyst affecting the viability or number of embryos (Mammalian Phenotype Ontology, MP_0009781)

Link: http://www.informatics.jax.org/searches/Phat.cgi?id=MP:0009781
Set type: phenotype
Association: gene-phenotype associations from phenotyping studies of knockout mice
Measurement: association by various assays depending on phenotype

Genes (258):
AATF, ACTR3, ACVR1, ACVR1B, AHCTF1, ALKBH1, ALPG, AMBP, APC, APEX1, ARNT, ARPC3, ATAD3A, ATP6V0C, AURKA, AURKB, BARD1, BIRC5, BMP5, BMPR1A, BMPR2, BPTF, BRCA1, BRD4, BRK1,
BUB1B, BUB3, C3, CAPN2, CDC20, CDC25A, CDC42, CDC7, CDCA8, CDH1, CDK1, CDK11A, CDK8, CDKN1C, CDX2, CENPA, CHD8, CHEK1, CHM, CNOT3, COPS2, COPS3, COPS5, COX7B, CR1L,
CRB2, CSNK2B, CTCF, CTNNA1, CTNNB1, CTTN, CUL3, CUL7, CXXC1, DAB2, DAD1, DDX20, DHX9, DIDO1, DMBT1, DNM1L, DNMT3L, DPAGT1, DPPA3, ECSIT, ECT2, EGFR, EGLN1, EHMT2, ELAVL1,
ELF5, EMG1, ENPP2, EOMES, EPCAM, ERF, ESCO2, ESPL1, ESRRB, ETS2, EVX1, FBXL5, FBXO5, FEN1, FERMT2, FGF8, FGFR2, FKTN, FOXA2, FOXD3, FRS2, FZR1, GAB1, GATA6, GMNN,
GNL3, GNPNAT1, GTF2I, H2AZ1, HAND1, HEMK2, HGF, HIF1A, HINFP, HNF1B, HORMAD1, HSF1, HSPA5, HTT, IL11RA, ILK, INCENP, ITGB1, ITGB3, ITGB7, KDM6A, KIF11, KIF16B, KLF5, KMT5A,
KRT8, LAMA1, LAMB1, LAMC1, LIN9, MAD2L1, MAP2K1, MAPK1, MAPK14, MBTPS1, MCL1, MCM10, MDFI, MED1, MESD, MET, MFN2, MIS18A, MNAT1, MTOR, MYBBP1A, MYBL2, NANOG, NBN, NCOA6,
NDEL1, NDUFA13, NELFB, NF2, NLE1, NOC3L, NODAL, NUP214, NUSAP1, PADI6, PARG, PBRM1, PCYT1A, PDCD2, PIK3C3, PIKFYVE, PLA2G3, PLAC1, PLCB3, PLOD3, PMM2, PNPLA6, POFUT2, POLD1, POLR1B,
POMT2, POT1, POU2F1, POU5F1, PPARG, PPP1CC, PPP1R8, PPP4C, PPRC1, PRDM1, PRICKLE1, PRKCI, PTPN11, RAC1, RACGAP1, RAD51, RAE1, RANGAP1, RBBP8, RBM19, RBX1, RECQL4, RGS14, RNF2, RPL38,
RPTOR, RTEL1, RYBP, SALL4, SCARB1, SENP2, SERPINB5, SKIL, SMAD1, SMAD2, SMAD4, SMARCA5, SMARCB1, SMARCC1, SMCHD1, SMN1, SNAP23, SNX13, SOCS3, SOX2, SPINT1, SRRT, SRSF3, SSB, SSRP1,
SYF2, TADA3, TAF10, TAF8, TBXT, TEAD4, TERF1, TFAP2C, TFDP1, TGS1, THBD, THOC1, TPT1, TRRAP, TSHZ2, TSIX, TTPA, TXN, TXNRD1, TYR, UBA3, UBE2I, UGDH, VAV1, VEZT,
VPS53, WDR36, WNT3, XAB2, ZIC3, ZNF24, ZNF830, ZPR1
